# dystrophin-associated glycoprotein complex

Organism: Xenopus tropicalis
Source: Gene Ontology annotations
Aspect: cellular component
Evidence codes: IBA biological aspect of ancestor; IEA electronic annotation

A multiprotein complex that forms a strong mechanical link between the cytoskeleton and extracellular matrix; typical of, but not confined to, muscle cells. The complex is composed of transmembrane, cytoplasmic, and extracellular proteins, including dystrophin, sarcoglycans, dystroglycan, dystrobrevins, syntrophins, sarcospan, caveolin-3, and NO synthase.

Genes annotated directly (2):
- dag1 (dystroglycan 1): part of, IEA
- sspn (sarcospan): part of, IEA

Genes annotated directly: part of, IBA (5):
sntg1, sntb2, sntg2, snta1, sntb1

Further genes annotated to more specific terms (6):
sgca, sgcb, sgcd, sgce, sgcg, sgcz

Identifier: GO:0016010
Synonyms: DGC; dystrophin glycoprotein complex
Parent terms: is a glycoprotein complex; is a plasma membrane protein complex
Child terms with annotated genes: dystroglycan complex (7); syntrophin complex (2)
